Organism: Homo sapiens
Source: Harmonizome dataset PFOCR Pathway Figure Associations 2023
Set type: pathway

Genes (32):
CD80, CD8A, FADD, FAS, HLA-A, IFNAR1, IFNB1, IFNG, IL10, IL10RA, IL1A, IL1R1, IL1RAP, IL6, IL6ST, JAK1, JAK2, LCK, MYD88, SYK, TLR1, TLR10, TLR2, TLR3, TLR4,
TLR5, TLR6, TLR7, TLR8, TLR9, TNF, TNFRSF1A

Set: PMC2712453__F6
TLR-mediated innate immune signaling pathway (Pathway Figure Optical Character Recognition, )
Study: PMC2712453
Link: https://pfocr.wikipathways.org/figures/PMC2712453__F6.html
